Relations of Homo sapiens TUBB6 in MSigDB transcription factor motif sets, through Pathway Commons

TUBB6 has its expression controlled by CEBPB; IRF8; VSX1.